# (S)-zacopride

Organism: Homo sapiens
Source: Probes & Drugs

Targets (8):
- CYP2C19 (cytochrome P450 family 2 subfamily C member 19): biochemical pActivity 4.8
- CYP2C9 (cytochrome P450 family 2 subfamily C member 9): biochemical pActivity 4.9
- CYP2D6 (cytochrome P450 family 2 subfamily D member 6 (gene/pseudogene)): biochemical pActivity 4.4
- HTR3A (5-hydroxytryptamine receptor 3A): antagonist, partial agonist; biochemical pActivity 9.0
- HTR3B (5-hydroxytryptamine receptor 3B): antagonist; biochemical pActivity 8.8
- HTR4 (5-hydroxytryptamine receptor 4): biochemical pActivity 6.69
- KMT2A (lysine methyltransferase 2A): biochemical pActivity 4.35
- MEN1 (menin 1): biochemical pActivity 4.35
